positive regulation of adenylate cyclase-inhibiting opioid receptor signaling pathway
Rattus norvegicus, Gene Ontology annotations

Any process that activates or increases the frequency, rate or extent of adenylate cyclase-inhibiting opioid receptor signaling pathway.

Identifier: GO:1900731
Synonyms: up regulation of adenylate cyclase-inhibiting opioid receptor signaling pathway; upregulation of adenylate cyclase-inhibiting opioid receptor signaling pathway
Parent terms: is a regulation of adenylate cyclase-inhibiting opioid receptor signaling pathway; is a positive regulation of opioid receptor signaling pathway
Regulates: positively regulates adenylate cyclase-inhibiting opioid receptor signaling pathway
Aspect: biological process
Evidence codes: IMP mutant phenotype

Genes annotated directly (1):
- Itgb3 (integrin subunit beta 3): involved in, IMP PMID:17157995
